GO term: alpha-glucoside transport
Species: Sus scrofa
Database: Gene Ontology annotations
Description: The directed movement of alpha-glucosides into, out of or within a cell, or between cells, by means of some agent such as a transporter or pore. Alpha-glucosides are glycosides in which the sugar group is a glucose residue, and the anomeric carbon of the bond is in an alpha configuration.
Identifier: GO:0000017
Parent terms: is a glucoside transport
Aspect: biological process
Evidence codes: IEA electronic annotation

Genes annotated directly (1):
- SLC5A1 (solute carrier family 5 member 1): involved in, IEA
